# U2AF2 K562

Organism: Homo sapiens
Source: ENCODE eCLIP, as collected in the RBP Gene Set Collection v1.0
Content: genes whose RNA carries reproducible eCLIP peaks of the protein in the named cell line

Bound RNAs (1732):
AAAS, AARS1, AARS2, AARSD1, ABCA7, ABCC1, ABCC4, ABHD16A, ABHD3, ABHD5, ABI1, ABL1, ABL2, ACACA, ACADVL, ACAP2, ACBD3, ACER3, ACIN1, ACOX1, ACSL1, ACSL3, ACSS2, ACTN4, ACTR3,
ACVR1, ADAM10, ADAM9, ADAR, ADCY7, ADD1, ADD3, ADGRV1, ADK, ADNP2, ADSS2, AFDN, AFG3L1P, AGAP1, AGFG1, AGFG2, AGO3, AGO4, AGPAT5, AHCTF1, AHI1, AIFM1, AIG1, AK2, AKAP10,
AKAP17A, AKAP8, AKAP9, AKR1A1, ALAS2, ALDH1L2, ALG13, ALG9, ALS2, AMBRA1, AMD1, ANAPC4, ANAPC5, ANGEL2, ANKHD1, ANKHD1-EIF4EBP3, ANKLE2, ANKMY2, ANKRD10, ANKRD12, ANKRD13C, ANKRD17, ANKS3, ANKZF1, ANLN,
ANTXR2, ANXA1, ANXA2, ANXA2R-AS1, AP1AR, AP1G1, AP1G2, AP3B1, APAF1, APLP2, APOL2, APTR, APTX, ARF4, ARF5, ARFGAP1, ARFGEF2, ARGLU1, ARHGAP11B, ARHGAP12, ARHGAP21, ARHGAP4, ARHGEF12, ARHGEF7, ARID1A,
ARID4A, ARID4B, ARK2N, ARL8B, ARMH4, ARNT, ARRB1, ASAH1, ASNS, ASPH, ASXL1, ATAD2, ATAD2B, ATAD5, ATF2, ATF6, ATF6B, ATF7IP2, ATG16L1, ATIC, ATL2, ATM, ATP13A1, ATP13A3, ATP1B3,
ATP2A2, ATP5F1A, ATP5F1B, ATP5F1C, ATP6V0A1, ATP6V0B, ATP6V1B2, ATP6V1G2-DDX39B, ATXN2, ATXN2L, AUH, AUP1, AZI2, AZIN1, B3GALT1-AS1, BAG6, BAHCC1, BAZ1B, BAZ2A, BBS4, BCL2L2-PABPN1, BCL6, BCLAF1, BIRC6, BLTP1,
BMP2K, BMS1P4, BMS1P4-AGAP5, BRAF, BRCA1, BRD10, BRD2, BRD8, BRIP1, BRWD1, BSDC1, BTAF1, BTN2A1, BTN3A3, BUB1, BUB1B, BUB3, C11orf98, C1GALT1, C1orf174, C20orf96, C22orf39, C2CD2L, C2CD5, C2orf42,
C6orf136, C6orf62, C6orf89, CA8, CABIN1, CACNA2D4, CACUL1, CAD, CALCOCO1, CALR, CALU, CAMKMT, CAND1, CAPN2, CAPRIN1, CAPZA1, CAPZA2, CARM1, CARS1, CASC3, CASP2, CASP8AP2, CAT, CBFB, CBL,
CBLB, CBX8, CC2D1A, CCAR1, CCAR2, CCDC14, CCDC144NL-AS1, CCDC18-AS1, CCDC186, CCDC200, CCDC47, CCDC6, CCDC93, CCNH, CCNI, CCNL1, CCNL2, CCNT1, CCNT2, CCNY, CCPG1, CCSAP, CCT4, CCT6A, CCT6A2P,
CCT6A3P, CD164, CD2AP, CD46, CD47, CD55, CDC14A, CDC16, CDC25C, CDC27, CDC42BPA, CDC73, CDK17, CDK5RAP2, CDK5RAP3, CDKAL1, CENPA, CENPC, CENPE, CENPK, CENPM, CEP350, CEP43, CEP44, CEP57,
CEP78, CEP85, CEP95, CERT1, CGGBP1, CHASERR, CHD1, CHD1L, CHD2, CHD8, CHEK1, CHFR, CHPT1, CHTOP, CIRSR, CIT, CKAP5, CLASP2, CLCN3, CLDND1, CLK1, CLTC, CMC2, CNOT1, CNOT11,
CNOT12, CNOT2, CNOT3, CNOT4, CNST, CNTROB, COA1, COASY, COG5, COG7, COPA, COPB2, COQ6, CORO1C, CPEB2, CPED1, CPNE1, CPOX, CPSF3, CPSF6, CR1L, CREB3L2, CREBZF, CREG1, CRNDE,
CRY1, CSDE1, CSE1L, CSNK1A1, CSNK2A1, CSTB, CSTF3, CTC1, CTH, CTNNB1, CTNND1, CTTN, CUL1, CUL2, CUL4A, CUL7, CUX1, CYP51A1, DBF4, DCAF6, DCAF8, DCTN2, DCTN4, DCUN1D1, DDAH2,
DDB1, DDI2, DDIT3, DDX1, DDX17, DDX24, DDX39B, DDX3X, DDX41, DDX42, DDX46, DDX5, DEK, DENND4A, DENND4C, DENND5A, DENND6A, DGCR2, DGCR8, DGLUCY, DHX15, DHX36, DHX9, DIAPH1, DIDO1,
DIP2A, DIS3, DKC1, DLG1, DMTF1, DMXL1, DNA2, DNAAF4-CCPG1, DNAAF5, DNAAF9, DNAJB11, DNAJC2, DNAJC5, DNAJC6, DNAJC9, DNHD1, DNM1L, DNM2, DNMT1, DNMT3B, DONSON, DOT1L, DPAGT1, DPY30, DRAM2,
DROSHA, DTYMK, DYNC1LI1, DYNC1LI2, DYNC2I1, E4F1, ECPAS, ECT2, EDC4, EDEM3, EEF1AKMT2, EEF1E1, EEF1E1-BLOC1S5, EEF2K, EFTUD2, EHD2, EHMT1, EIF1B, EIF2AK1, EIF2B1, EIF2B4, EIF2D, EIF3G, EIF4A1, EIF4A2,
EIF4B, EIF4G2, EIF5, ELAPOR2, ELF2, ELL2, ELMOD3, ELOVL5, ELP1, ELP2, EMC2, EML3, EML4, EMSY, ENO2, ENOSF1, ENSA, ENTPD4, ENY2, EP400, EPB41, EPB41L2, EPM2AIP1, EPS15, ERBIN,
ERGIC2, ERI1, ERMAP, ERMP1, ERO1A, ESCO1, ESYT1, ESYT2, ETFA, ETNK1, EWSR1, EXOC1, EXOC3, EXOC6, EXOG, EXOSC10, EXOSC8, EXOSC9, EZH2, FAF1, FAM120A, FAM13A, FAM13B, FAM193A, FAM199X,
FAM76B, FAM91A1, FANCA, FANCI, FANCL, FAR1, FASTKD1, FASTKD4, FBXL20, FBXO38, FBXO7, FBXO9, FCGR2A, FCHO2, FECH, FEM1C, FLJ46284, FLVCR1, FMC1-LUC7L2, FNBP4, FNIP1, FOXJ3, FOXRED1, FRRS1, FUBP1,
FUBP3, FUS, FXR1, GABRE, GANAB, GAPVD1, GARS1, GARS1-DT, GATA2, GATAD1, GATAD2A, GATAD2B, GBF1, GCFC2, GCN1, GDA, GFPT1, GGA2, GGA3, GGCX, GGNBP2, GIGYF2, GIPR, GLB1, GLCCI1,
GLMN, GLS, GLYR1, GMPR, GNAI3, GNAS, GNG5, GNL3, GOLGA2, GOLGA3, GOLGA4, GOLGA6L9-OT1, GOLPH3, GOLT1B, GON4L, GORASP2, GOSR1, GOSR2, GP6-AS1, GPAT3, GPAT4, GPATCH2L, GPBP1, GPBP1L1, GPCPD1,
GPR107, GRB10, GRSF1, GS1-600G8.3, GSEC, GSR, GTF3C1, GTPBP2, GTSF1, GUF1, GUSBP18, H2AZ1, H2AZ2, H2BC11, H2BC15, H3-3A, HACE1, HARS2, HAUS3, HBBP1, HBD, HBE1, HBG2, HBP1, HBS1L,
HDAC5, HECTD1, HELZ, HEPH, HERC1, HERC2, HERC4, HERPUD1, HGS, HIBCH, HIF1A, HIPK3, HIRA, HIVEP1, HJURP, HMBOX1, HMBS, HMG20B, HMGB1, HMGB2, HMGCR, HMGN1, HMGN2, HMGN3, HMGXB3,
HNRNPA2B1, HNRNPA3, HNRNPC, HNRNPD, HNRNPDL, HNRNPH1, HNRNPH3, HNRNPK, HNRNPLL, HNRNPM, HNRNPR, HNRNPU, HOOK3, HOXB3, HOXB7, HOXB8, HP1BP3, HPS4, HS2ST1, HSD17B4, HSDL1, HSF2, HSF4, HSP90AA1, HSP90AB1,
HSPA4, HSPA8, HSPA9, HUWE1, HYPK, IARS1, IBTK, ICE1, ICE2, ID2, IDH1, IDH3G, IDI1, IFNGR1, IFRD1, IFT172, IFT20, IFT25, IGF2BP3, IGF2R, IL17RC, IL23A, IL6ST, ILK, ILRUN,
IMMP1L, IMMT, IMPA1, INIP, INPP4A, INSIG1, INSIG2, INTS11, INTS2, INTS3, INTS6L, INTS7, INTS8, IPO11, IPO8, IPO9, IST1, ISYNA1, ITCH, ITGAV, ITPRID2, IVNS1ABP, JAK2, JARID2, JTB,
KANSL1, KANSL1L, KANSL2, KANSL3, KBTBD2, KDM1A, KDM2A, KDM3A, KDM3B, KDM5A, KDM6A, KDM7A, KEL, KHDC4, KHDRBS1, KHSRP, KIAA0232, KIAA1328, KIDINS220, KIF13A, KIF14, KIF20B, KIF23, KIF2A, KIF2C,
KIF5A, KIFC1, KLC1, KLC4, KLHDC4, KLHL20, KMT2C, KMT2E, KMT5B, KNL1, KNTC1, KPNB1, KRABD3, KRIT1, LAMP2, LAMTOR5-AS1, LARP1, LARP4, LARP4B, LARS1, LATS1, LBHD1, LBR, LENG8, LIG3,
LINC00470, LINC00534, LINC01029, LINC01089, LINC01203, LINC02432, LINC02476, LINC02864, LMBR1, LMBR1L, LNPK, LONP1, LRBA, LRCH3, LRIF1, LRIG2, LRPPRC, LRRC58, LRRC59, LRRFIP2, LSM8, LTN1, LUC7L, LUC7L2, LUC7L3,
LY6G5B, LYPLAL1, LYSMD3, MACF1, MACO1, MAD2L1BP, MAGEB17-AS1, MAGED2, MAGOH, MALAT1, MAN2A2, MAP1LC3B, MAP3K2, MAP3K4, MAP3K7, MAP4, MAP4K3, MAPK1, MAPK1IP1L, MAPKAPK5, MARCHF3, MARCHF6, MARCHF7, MARK2, MARK3,
MARS1, MAST2, MAT2A, MATR3, MAX, MAZ, MBD1, MBD6, MBNL1, MBNL2, MBOAT7, MCEE, MCL1, MCM3, MCM5, MCM7, MCM8, MDC1, MDM2, MDM4, MDN1, MED10, MED12, MED13, MED13L,
MED14, MED23, MED24, MED6, MEF2A, MELK, MEMO1, METAP1, METTL14, METTL16, METTL17, METTL22, METTL9, MFN1, MGC4859, MGME1, MIA2, MIA3, MIB1, MIER1, MINDY3, MIR17HG, MIR20A, MIR21, MIR223,
MIR223HG, MIR29B2CHG, MIR3064, MIR3618, MIR4639, MIR4742, MIR6515, MIRLET7A1HG, MIRLET7IHG, MKI67, MKLN1, MKRN1, MLH1, MLLT10, MND1, MOB1B, MOGS, MON2, MORC3, MORF4L1, MORF4L2, MPC1, MPHOSPH9, MPP1, MPPE1,
MRE11, MRFAP1L2, MRPL13, MRPL48, MRPS25, MRPS5, MRPS6, MSH5, MSH5-SAPCD1, MSH6, MSI2, MSL1, MSS51, MSTO2P, MTA2, MTCH1, MTERF3, MTF2, MTFR1, MTG1, MTHFD1L, MTHFS, MTMR1, MTMR3, MTMR4,
MTPAP, MTR, MTREX, MTRR, MTX2, MUC20-OT1, MVD, MYB, MYH10, MYL6, MYL6B, MYLIP, MYO18B, MYSM1, N4BP2L2, NAA25, NAA40, NABP1, NAE1, NAF1, NAP1L1, NAP1L4, NAPG, NARF, NARS1,
NBAS, NBEAL1, NCAPD2, NCAPG, NCAPG2, NCKAP1, NCKAP1L, NCOA1, NCOA3, NCOA6, NCOA7, NDC1, NDEL1, NDFIP1, NDUFAF3, NDUFS1, NDUFS6, NDUFV2, NEAT1, NELFCD, NEMF, NET1, NEU3, NF1, NFAT5,
NFATC2, NFATC2IP, NFATC3, NFE2L2, NFKBIA, NFRKB, NFXL1, NFYA, NGLY1, NIPA1, NIPBL, NKTR, NMU, NONO, NOP58, NOSTRIN, NPAT, NPEPPS, NPIPB14P, NPIPB4, NPLOC4, NPTN, NQO2, NR6A1, NRDC,
NSD1, NSD2, NSUN2, NSUN5P1, NT5DC3, NUCLEOLIN, NUDT12, NUDT4, NUF2, NUFIP2, NUMA1, NUP107, NUP133, NUP153, NUP160, NUP188, NUP205, NUP214, NUP35, NUP43, NUP58, NUP62CL, NUP98, NUSAP1, NVL,
NXF1, OCIAD1, ODR4, OGA, OGDH, OGT, OIP5-AS1, OR51B5, ORC1, ORC4, ORC6, OSBP, OSBPL7, OSBPL9, OSER1, OSGEP, OTUD5, P4HA1, PABIR2, PABPC1, PABPC1L, PABPN1, PAK2, PAN2, PANK2,
PAPOLA, PAPOLG, PAQR3, PARAIL, PARG, PARP14, PARP2, PARP6, PATL1, PAXBP1, PCCA, PCGF3, PCID2, PCM1, PCMTD1, PCNT, PCNX3, PCNX4, PDCD6IP, PDHA1, PDLIM5, PDLIM7, PDS5A, PDSS2, PDXDC1,
PDXDC2P-NPIPB14P, PEDS1-UBE2V1, PELI1, PELP1, PEX1, PFKP, PGK1, PGM3, PGS1, PHC3, PHF1, PHF14, PHF20L1, PHF21A, PHF8, PHIP, PHKB, PHTF2, PIAS1, PIAS2, PICALM, PIDD1, PIEZO1, PIK3C2A, PIK3CB,
PIKFYVE, PIM1, PIM2, PIP4K2A, PIP4P1, PIP5K1A, PITHD1, PKN2, PLCL1, PLK4, PMPCB, PNISR, POGZ, POLA1, POLE, POLG2, POLN, POLQ, POLR1C, POLR2B, POLR2H, POU2F1, PPFIA1, PPHLN1, PPIA,
PPIG, PPIL2, PPIL3, PPM1B, PPME1, PPP1CB, PPP1R10, PPP1R12A, PPP1R12B, PPP2R2A, PPP2R2D, PPP3R1, PPP4R1, PPP4R3B, PPP6R3, PPWD1, PRAME, PRC1, PRKAR2B, PRKCB, PRKDC, PROSER1, PRP4K, PRPF38A, PRPF38B,
PRPF39, PRPF40A, PRPF8, PRPSAP1, PRR13, PRRC1, PRRC2A, PRRC2B, PRRC2C, PSAP, PSMA3-AS1, PSMA6, PSMA7, PSMB1, PSMC3IP, PSMD1, PSMD11, PSMD12, PSMD13, PSMD2, PSMD9, PSME4, PSMG3, PTAR1, PTBP1,
PTBP2, PTBP3, PTCD3, PTGES3L-AARSD1, PTK2, PTOV1, PTP4A1, PTP4A2, PTPN12, PTPRA, PTPRC, PUM1, PUM2, PUS7L, PVT1, PWWP2A, QKI, R3HDM1, RAB11FIP1, RAB1B, RAB27A, RAB3GAP2, RAB5A, RAB6A, RABGAP1L,
RABGEF1, RABGGTB, RACGAP1, RAD21, RAD51AP1, RAD54L, RAD9A, RAF1, RALGAPB, RANBP9, RAP1A, RAP1B, RAPGEF6, RARS1, RASA2, RB1CC1, RBBP4, RBFOX2, RBL1, RBL2, RBM15, RBM17, RBM22, RBM26, RBM28,
RBM3, RBM33, RBM39, RBM4B, RBMX, RBPJ, RBSN, RC3H1, RC3H2, RCC1, RCC2, RCCD1, RCOR1, RCOR3, RECQL4, REEP4, RERE, RETREG3, REV1, RFC4, RGL2, RHAG, RHOBTB3, RHOF, RHOQ,
RIC8B, RICTOR, RIF1, RIMKLB, RING1, RIOK3, RLF, RNF115, RNF145, RNF149, RNF157, RNF168, RNF19A, RNF213, RNF216, RNF220, RNF24, RNF4, RNF5, RNMT, RNPEP, RPA2, RPE, RPL13A, RPL21,
RPL23, RPL3, RPL37, RPL7A, RPL9, RPP21, RPRD1A, RPRD1B, RPS13, RPS14, RPS19, RPS25, RPS6KA3, RPS6KC1, RPS8, RRAGB, RRBP1, RRP1B, RRP36, RSBN1, RSKR, RSRC2, RSRP1, RTN3, RTN4,
RUFY2, RUNX1, RXRB, S100PBP, SAAL1, SAFB, SAMD4B, SAMD5, SAMSN1, SAP30L, SAPCD1, SARAF, SARNP, SARS1, SART3, SASS6, SAT1, SAT2, SBNO1, SCAF11, SCAF4, SCAF8, SCARB1, SCFD1, SEC16A,
SEC22B, SEC23IP, SEC24B, SEC24C, SEC24D, SEC31A, SEC62, SEC63, SECISBP2, SEH1L, SEL1L3, SELENOF, SELENOI, SELENOOLP, SEM1, SEMA4C, SENP3-EIF4A1, SENP6, SENP7, SEPTIN7P13, SERF2, SERINC1, SERPINB9, SESN2, SETD2,
SETD5, SETDB1, SF1, SF3A1, SF3B1, SF3B3, SF3B4, SFMBT2, SFPQ, SFSWAP, SFT2D1, SGMS1, SHC1, SHTN1, SINHCAF, SIRAL2, SKIC2, SKIC3, SKP1, SLC11A2, SLC18B1, SLC19A2, SLC20A1, SLC25A13, SLC25A28,
SLC25A3, SLC25A36, SLC2A3, SLC30A10, SLC30A6, SLC30A7, SLC35D1, SLC35F5, SLC37A3, SLC38A2, SLC39A7, SLC3A2, SLC43A3, SLC5A3, SLC71A1, SLC71A2, SLC7A11, SLC7A5, SLC7A6, SLTM, SMAD2, SMARCA5, SMARCC1, SMARCC2, SMBD1P,
SMC4, SMCHD1, SMG5, SMG7, SNAP23, SNAPC4, SND1, SNHG1, SNHG12, SNHG19, SNHG3, SNRNP40, SNRNP48, SNRPC, SNRPG, SNX1, SNX27, SNX9, SOAT1, SON, SORT1, SOS1, SP3, SPAG5, SPAG9,
SPATS2, SPC25, SPCS3, SPDYA, SPEN, SPG11, SPG7, SPIN1, SPOPL-DT, SPPL2B, SPPL3, SPTA1, SRCAP, SREBF2, SREK1, SRGAP2C, SRP54, SRP9, SRPK1, SRPK2, SRPRA, SRRM1, SRRM2, SRRT, SRSF1,
SRSF10, SRSF11, SRSF2, SRSF3, SRSF4, SRSF5, SRSF6, SRSF7, SS18, SS18L1, SSB, SSBP1, SSR3, SSU72, ST20-MTHFS, ST7, ST7-OT4, STAG2, STAG3, STAG3L5P-PVRIG2P-PILRB, STAM, STAT3, STAU2, STIL, STIM2,
STK26, STK38, STMN1, STMP1, STRIP1, STRN, STRN3, STT3B, STX16, STX16-NPEPL1, STX2, STX5, STX7, STXBP5, SUCLG1, SUCO, SUGP1, SUGP2, SUMF2, SUN1, SUPT6H, SUPV3L1, SURF4, SUSD1, SUZ12,
SYAP1, SYCP2L, SYNCRIP, TAB1, TAF1, TAF15, TAF1D, TAF4, TAF6, TAOK1, TAOK2, TAPBP, TAPT1, TARDBP, TARS1, TASOR2, TATDN2, TBC1D14, TBC1D23, TBCE, TBCK, TBL1XR1, TBP, TCEA1, TCERG1,
TCF12, TCF25, TCP1, TEAD1, TENM1, TENT2, TENT4A, TET3, TFAM, TFB2M, TFG, TFRC, TGIF1, THOC2, THRAP3, THUMPD3-AS1, TIA1, TIAL1, TICRR, TIMM23, TIMM44, TJP2, TLK1, TLN1, TM9SF3,
TMA16, TMBIM6, TMED2, TMEM116, TMEM126B, TMEM135, TMEM161B, TMEM161B-DT, TMEM164, TMEM165, TMEM183A, TMEM245, TMEM248, TMEM273, TMEM39A, TMEM41B, TMEM50B, TMEM59, TMEM63A, TMEM87A, TMEM91, TMPO, TMSB4X, TNFAIP3, TNFRSF14,
TNPO1, TNPO3, TNRC6A, TOP1, TOP2B, TOPBP1, TOR1A, TOR1AIP2, TOX4, TP53BP1, TPM1, TPM3, TPP2, TPR, TPT1-AS1, TPTEP1, TRA2A, TRABD, TRAK2, TRAPPC11, TRAPPC13, TRAPPC3, TRAPPC6B, TRAPPC8, TRIM24,
TRIM25, TRIM27, TRIM28, TRIM33, TRIM39-RPP21, TRIM41, TRIP10, TRIP12, TRIP6, TRIT1, TRMT11, TRNAU1AP, TRNT1, TROAP, TRPC1, TRPM4, TRPM7, TRRAP, TSC1, TSLIG1, TSNAX, TSNAX-DISC1, TSPAN13, TTC1, TTC17,
TTC3, TTC32, TTF2, TTK, TTLL4, TTN-AS1, TUBD1, TUBE1, TUBGCP4, TUG1, TUSC3, TUT4, TVP23C, TVP23C-CDRT4, TXNIP, TXNRD1, U2, U2SURP, UAP1, UAP1L1, UBA1, UBA6, UBAP1L, UBAP2, UBAP2L,
UBE2B, UBE2D2, UBE2D3, UBE2E1, UBE2G2, UBE2K, UBE2Q2P1, UBE2Q2P2, UBE2V1, UBE3A, UBE3C, UBE4B, UBFD1, UBR1, UBR2, UBR3, UBR4, UBR5, UBXN1, UCK2, UCKL1, UFD1, UFL1, UFM1, UGCG,
UHMK1, UIMC1, ULK1, UPF1, UPF3A, UQCRH, URB1, URI1, USP14, USP15, USP16, USP24, USP25, USP3, USP32, USP33, USP34, USP36, USP42, USP48, USP6NL, USP8, USP9X, UTP18, UVSSA,
VAPA, VCF1, VCL, VCP, VEGFA, VMP1, VPS13A, VPS13C, VPS13D, VPS26C, VPS41, VPS52, VPS54, VPS8, VWA8, VWDE, WAC, WASF2, WASHC3, WBP2, WDR1, WDR26, WDR27, WDR36, WDR43,
WDR48, WDR55, WDR75, WDR76, WDR77, WEE1, WIPI2, WNK1, WRN, WSB1, WTAP, WWP1, XIAP, XIST, XKR3, XPO1, XPO5, XPO6, XPO7, XPOT, XPR1, XYLB, YBX1, YEATS2, YES1,
YIPF5, YME1L1, YTHDC1, YTHDF1, YTHDF2, YTHDF3, YWHAG, YWHAZ, YY1AP1, ZBED5, ZBED6, ZBTB35, ZBTB40, ZC3H11A, ZC3H15, ZC3H7A, ZC3HAV1, ZCCHC17, ZCCHC7, ZCCHC8, ZDHHC7, ZFAND1, ZFC3H1, ZFPM2, ZFR,
ZFYVE16, ZGRF1, ZMYM1, ZMYM2, ZMYM4, ZMYM6, ZMYND8, ZNF10, ZNF100, ZNF138, ZNF189, ZNF195, ZNF207, ZNF292, ZNF326, ZNF385A, ZNF432, ZNF445, ZNF451, ZNF512, ZNF529, ZNF638, ZNF655, ZNF678, ZNF706,
ZNF800, ZNF841, ZNRF2, ZRANB1, ZRANB2, ZSWIM8, ZUP1
